RBMS1
Homo sapiens, Enrichr library BioPlex 2017

Set type: proteins that physically interact with the named protein or belong to its complex
Resource: http://bioplex.hms.harvard.edu/

Genes (10):
FGF8, FHL3, H1-1, H1-4, HNRNPA1, HTRA4, LPXN, RBFOX2, RRS1, TIMCC
